Organism: Homo sapiens
Source: Harmonizome dataset GO Biological Process Annotations 2015
Set type: biological process

Genes (636):
AATF ABL1 ABRAXAS1 ACD ACTL6A ACTR5 ACTR8 AEN ALKBH1 ALKBH2 ALKBH3 ALKBH7 ALKBH8 ALYREF AP5S1 AP5Z1 APBB1 APC APEX1 APEX2 APLF APTX ASF1A ASH2L ASTE1
ATAD5 ATF2 ATM ATMIN ATP23 ATR ATRIP ATRX ATXN3 BABAM1 BABAM2 BACH1 BAD BAG6 BAK1 BARD1 BATF BAX BAZ1B BCCIP BCL2 BCL2A1 BCL2L1 BCL2L10 BCL2L11
BCL2L2 BCL3 BCL6 BID BLM BOK BRCA1 BRCA2 BRCC3 BRD4 BRIP1 BRSK1 BTG2 C10orf90 CASP14 CASP2 CASP3 CASP9 CCAR2 CCNA2 CCND1 CCNG1 CCNH CCNK CCNO
CDC14B CDC45 CDC5L CDC7 CDCA5 CDIP1 CDK1 CDK2 CDK5RAP3 CDK7 CDK9 CDKN1A CDKN1B CDKN2AIP CEP164 CEP63 CETN2 CHAF1A CHAF1B CHCHD6 CHD1L CHD2 CHEK1 CHEK2 CHRNA4
CIB1 CIDEB CINP CLOCK CLSPN COP1 CRADD CRIP1 CRY1 CRY2 CSNK1D CTC1 CTLA4 CUL4A CUL4B DCLRE1A DCLRE1B DCLRE1C DDB1 DDB2 DDIAS DDIT3 DDIT4 DDX1 DMAP1
DNA2 DNAJA1 DTL DTX3L DYRK2 E2F1 E2F7 EEPD1 EGLN3 EI24 EID3 EME1 EME2 EMSY ENDOV EP300 EPC2 EPHA2 ERCC1 ERCC2 ERCC3 ERCC4 ERCC5 ERCC6 ERCC6L2
ERCC8 ESCO2 EXO1 EXO5 EYA1 EYA2 EYA3 EYA4 FAAP100 FAAP20 FAAP24 FAN1 FANCA FANCB FANCC FANCD2 FANCE FANCF FANCG FANCI FANCL FANCM FBXO31 FBXO45 FBXO6
FEN1 FMN2 FNIP2 FOXM1 FOXN3 FOXO1 FOXO3 FOXO4 FZR1 GADD45A GEN1 GIGYF2 GML GNL1 GRB2 GTF2H1 GTF2H3 GTF2H4 GTF2H5 GTSE1 H2AC25 H2AX HELQ HERC2 HIC1
HINFP HIPK1 HIPK2 HLTF HMGA2 HMGN1 HMOX1 HTRA2 HUS1 HUS1B HUWE1 IER3 IFI16 IGHMBP2 IKBKE IKBKG ING4 INIP INO80 INO80B INO80C INO80D INO80E INTS3 INTS7
IRF3 IRF7 JMY KASH5 KAT5 KDM2A KIF22 KIN LIG1 LIG3 LIG4 LYN MACROD1 MACROD2 MAD2L2 MAEL MAP2K6 MAP3K20 MAPK1 MAPK12 MAPK14 MAPK3 MAPKAPK2 MARF1 MASTL
MBD4 MC1R MCL1 MCM7 MCM8 MCM9 MCRS1 MCTS1 MDC1 MDM2 MDM4 MEIOB MEN1 MGME1 MGMT MICA MIF MLH1 MLH3 MMS19 MMS22L MNAT1 MNDA MOAP1 MORF4L1
MORF4L2 MPG MRE11 MRPS11 MRPS26 MRPS35 MRPS9 MSH2 MSH3 MSH4 MSH5 MSH6 MTA1 MTOR MUC1 MUM1 MUS81 MUTYH MYC MYO6 NABP1 NABP2 NBN NCOA6 NDRG1
NEIL1 NEIL2 NEIL3 NEK1 NEK11 NEK4 NEK6 NEXMIF NFATC2 NFATC4 NFRKB NHEJ1 NIPBL NONO NPAS2 NPM1 NSMCE1 NSMCE2 NSMCE3 NSMCE4A NTHL1 NUAK1 NUDT1 NUGGC NUPR1
OGG1 OTUB1 PALB2 PARG PARP1 PARP2 PARP3 PARP4 PARP9 PARPBP PAXIP1 PAXX PCLAF PCNA PEA15 PGAP2 PHF1 PHLDA3 PIDD1 PIF1 PIK3R1 PLK1 PLK3 PLK5 PMAIP1
PML PMS1 PMS2 PNKP POLA1 POLB POLD1 POLD2 POLD3 POLD4 POLE POLE2 POLG2 POLH POLI POLK POLL POLM POLN POLQ POLR2A POLR2B POLR2C POLR2D POLR2E
POLR2F POLR2G POLR2H POLR2I POLR2J POLR2K POLR2L PPP1R15A PPP5C PRIMPOL PRKDC PRMT6 PRPF19 PSEN1 PSMA1 PSMA2 PSMA3 PSMA4 PSMA5 PSMA6 PSMA7 PSMA8 PSMB1 PSMB10 PSMB11
PSMB2 PSMB3 PSMB4 PSMB5 PSMB6 PSMB7 PSMB8 PSMB9 PSMC1 PSMC2 PSMC3 PSMC4 PSMC5 PSMC6 PSMD1 PSMD10 PSMD11 PSMD12 PSMD13 PSMD14 PSMD2 PSMD3 PSMD4 PSMD5 PSMD6
PSMD7 PSMD8 PSMD9 PSME1 PSME2 PSME3 PSME4 PSMF1 PTPN11 PTTG1 PYCARD RAD1 RAD17 RAD18 RAD21 RAD21L1 RAD23A RAD23B RAD50 RAD51 RAD51AP1 RAD51B RAD51C RAD51D RAD52
RAD54B RAD54L RAD9A RAD9B RBBP5 RBBP8 RBX1 RDM1 REC8 RECQL RECQL4 RECQL5 REV1 REV3L RFC1 RFC2 RFC3 RFC4 RFC5 RFWD3 RHNO1 RIF1 RNASEH2A RNF168 RNF169
RNF8 RPA1 RPA2 RPA3 RPA4 RPAIN RPS27A RPS27L RPS3 RPS6KA6 RRM2B RTEL1 RUVBL1 RUVBL2 SEM1 SESN1 SETD2 SETD7 SETMAR SETX SFN SFPQ SFR1 SGK1 SHISA5
SHPRH SIRT1 SIRT4 SLC30A9 SLX4 SMARCA5 SMARCAL1 SMARCB1 SMC1A SMC3 SMC5 SMC6 SMG1 SMUG1 SNW1 SOD2 SOX4 SP100 SPATA18 SPDYA SPIDR SPRTN SSRP1 ST20 STK11
STRA13 STUB1 STXBP4 SUMO1 SUPT16H SUSD6 SUV39H1 SWI5 SWSAP1 SYF2 TAF1 TAF9 TAOK1 TAOK2 TAOK3 TCEA1 TDG TDP1 TDP2 TENT4A TERF2 TERF2IP TFAP4 TFDP3 TFPT
THOC1 TICRR TIMELESS TIPIN TIPRL TLK1 TLK2 TMEM109 TNF TNFRSF1A TNFRSF1B TNP1 TONSL TOP2A TOPBP1 TOPORS TP53 TP53BP1 TP63 TP73 TREX1 TREX2 TRIAP1 TRIM28 TRIP12
TRIP13 TRRAP TTC5 UACA UBA1 UBA52 UBB UBC UBE2A UBE2B UBE2D3 UBE2E2 UBE2N UBE2NL UBE2T UBE2U UBE2V2 UBE2W UBR5 UCHL5 UHRF1 UIMC1 UNG UPF1 USP1
USP10 USP16 USP28 USP3 USP47 USP7 UVRAG UVSSA VAV3 VCP WAC WDR33 WDR48 WNT1 WRN XAB2 XIAP XPA XPC XRCC1 XRCC2 XRCC3 XRCC4 XRCC5 XRCC6
YAP1 YY1 ZBTB32 ZBTB4 ZBTB40 ZFYVE26 ZMAT3 ZNF385A ZNF830 ZRANB3 ZSWIM7

Set: cellular response to dna damage stimulus
Any process that results in a change in state or activity of a cell (in terms of movement, secretion, enzyme production, gene expression, etc.) as a result of a stimulus indicating damage to its DNA from environmental insults or errors during metabolism. (Gene Ontology, GO_0006974)
Link: http://amigo.geneontology.org/amigo/term/GO:0006974
